# Common variable immunodeficiency

Organism: Homo sapiens
Source: Enrichr library Rare Diseases GeneRIF ARCHS4 Predictions
Set type: genes associated with a disease
Resource: https://www.ncbi.nlm.nih.gov/gene/about-generif

Genes (200):
PLEKHO2 LRRC25 THEMIS2 NCF1C NLRC5 CD37 ICAM3 HLA-B GRK2 FERMT3 AP5B1 OSCAR WAS LYN DOCK2 RHOG ARHGEF1 TMC8 GMIP ARHGAP45 PIK3AP1 NRROS TEP1 VASP LILRB1
DOK3 CD48 LAPTM5 MAN2B1 CYTH1 SPI1 KLF13 STX11 TAP1 FNBP1 HCK EHBP1L1 ARHGAP25 MGAT1 TNIP1 NFKB2 OAS2 ITGAL VSIR LCP1 APBB1IP EVI2B TBC1D10C VAV1 HLA-C
DOCK8 SBNO2 PARP10 ADCY7 PSD4 DEF6 RAC2 SIGLEC9 TGFB1 IRF9 ARHGAP30 CORO7 TRAF1 INPP5D CYTH4 AKNA TYK2 TCIRG1 MYO1G NADK LILRB3 FGD2 CDC42SE1 MYO9B IL10RA
SMAP2 LSP1 PPP1R18 UNC93B1 SASH3 MPEG1 LITAF TRIM22 HLA-DRB1 PTPN6 SECTM1 SUN2 IKZF1 RGS14 PTK2B NCKAP1L WDFY4 EHD1 GPSM3 AOAH CTSS ARAP1 RAPGEF1 STAT5A RIN3
FMNL1 CYBC1 PPM1M HLA-A LRCH4 RELT JAK3 IL16 IRF5 SP110 IL6R HLA-E PILRA NCF1B LGALS9 CSK CORO1A MYO1F WIPF1 TAGAP NOD2 GBP2 SLC43A2 ADGRE2 LCP2
RELB TNFRSF1B IL17RA PIK3R5 ARRB2 PTPRC PIK3CD NCF1 PARVG GNAI2 BCL3 CD4 NCF4 STAT6 DENND1C CYBA NFKB1 ELF4 NFAM1 SELPLG LILRA6 EFHD2 RUNX3 IL4R PRKCD
ARHGAP27 ARHGAP9 DPEP2 CFP FGD3 STXBP2 RPS6KA1 SIPA1 RASAL3 C5AR1 TYMP MYD88 TMC6 SH3BP1 PTAFR TRIM25 TNFAIP8 CD53 SHKBP1 ADGRE5 ADAM8 MOB3A ARHGAP4 CCDC88B RASSF5
TFEB SLC15A3 HLA-DMB NBEAL2 TLR2 SYK CCR1 FGR MX2 TNFRSF14 MAP4K1 ITGAX HCLS1 PLCB2 CSF2RB PSTPIP1 LILRB2 TLR8 ALOX5 GRK6 APOBR ADA2 TBXAS1 IRF1 NCF2
